Phenotype: Abnormal circulating isohemagglutinin concentration
Species: Homo sapiens
Database: Human Phenotype Ontology gene annotations
Description: An abnormal level of isohemagglutinin in the blood. An isohemagglutinin refers to the naturally occurring antibodies in the ABO blood group system (i.e., anti-A in a group B person, anti-B in a group A person, and anti-A, anti-B, and anti-A,B in a group O person).
Identifier: HP:0410292
Synonyms: Abnormal circulating isohemagglutinin level; Abnormal level of natural antibody to blood group agents; Abnormal natural antibody level to blood group antigens in blood (isohemagglutinin)
Parent terms: is a Impaired specific antibody response
Child terms with annotated genes: Decreased circulating isohemagglutinin concentration (6); Absent circulating isohemagglutinin (5)

Genes with this phenotype in their diseases (1):
- SLC35C1 (solute carrier family 35 member C1): Leukocyte adhesion deficiency type II (ORPHA:99843, very frequent)

Genes in whose patients this phenotype was looked for and not seen (1):
- TOP2B (DNA topoisomerase II beta): B-cell immunodeficiency, distal limb anomalies, and urogenital malformations (OMIM:609296, 0/1)

Further genes annotated to more specific terms (11):
- CD19 (CD19 molecule)
- RAG1 (recombination activating 1)
- ZAP70 (zeta chain of T cell receptor associated protein kinase 70)
- PRKCD (protein kinase C delta)
- CR2 (complement C3d receptor 2)
- CD79A (CD79a molecule)
- DCLRE1C (DNA cross-link repair 1C)
- MALT1 (MALT1 paracaspase)
- IKBKG (inhibitor of nuclear factor kappa B kinase regulatory subunit gamma)
- ARHGEF1 (Rho guanine nucleotide exchange factor 1)
- RAG2 (recombination activating 2)
